agenesis of corpus callosum, cardiac, ocular, and genital syndrome
Xenopus tropicalis, Alliance of Genome Resources disease annotations

A syndrome that is characterized by global developmental delay and/or intellectual disability, corpus callosum agenesis or hypoplasia, craniofacial dysmorphisms, and ocular, cardiac, and genital anomalies and that has material basis in heterozygous mutation in the CDH2 gene on chromosome 18q12.

Identifier: DOID:0080948
Synonyms: ACOGS
Parent terms: is a heart disease; is a reproductive system disease; is a syndrome; is a eye disease; is a Agenesis of Corpus Callosum
Evidence codes: IEA electronic annotation

Associated genes (1):
- cdh2 (cadherin 2): implicated via orthology, IEA based on CDH2 (Hsa)
